Organism: Rattus norvegicus
Source: Reactome, Enrichment Map gene sets
Note: members projected from human orthologs

Genes (29):
Braf, Cbl, Fgf1, Fgf16, Fgf17, Fgf18, Fgf2, Fgf20, Fgf23, Fgf4, Fgf5, Fgf8, Fgf9, Fgfr3, Frs2, Grb2, Mapk1, Mapk3, Mknk1, Ppp2ca, Ppp2cb, Ppp2r1a, Ptpn11, Rps27a, Spry2,
Src, Ubb, Ubbl1, Ubc

Pathway: Negative regulation of FGFR3 signaling
Identifier: R-RNO-5654732.1
